lactate catabolic process
Homo sapiens, Gene Ontology annotations

The chemical reactions and pathways resulting in the breakdown of lactate.

Identifier: GO:1903457
Synonyms: lactate breakdown; lactate catabolism; lactate degradation
Parent terms: is a lactate metabolic process; is a monocarboxylic acid catabolic process
Aspect: biological process
Evidence codes: IBA biological aspect of ancestor; IMP mutant phenotype

Genes annotated directly (1):
- LDHD (lactate dehydrogenase D): involved in, IMP PMID:30931947; IBA
